Organism: Drosophila melanogaster
Source: Gene Ontology annotations
Aspect: biological process
Evidence codes: IDA direct assay; IMP mutant phenotype

Genes annotated directly (3):
- TTLL3B (Tubulin tyrosine ligase-like 3B): involved in, IDA PMID:19524510
- Bug22 (Basal body up regulated gene 22): involved in, IMP PMID:24414207
- TTLL3A (Tubulin tyrosine ligase-like 3A): involved in, IDA PMID:19524510

GO term: protein polyglycylation
The addition of glycyl units covalently bound to the gamma carboxyl group peptidyl-glutamic acid.
Identifier: GO:0018094
Parent terms: is a peptidyl-glutamic acid modification
